protein histidyl modification to diphthamide
Caenorhabditis elegans, Gene Ontology annotations

The modification of peptidyl-histidine to 2'-(3-carboxamido-3-(trimethylammonio)propyl)-L-histidine, known as diphthamide, found in translation elongation factor EF-2. The process occurs in eukaryotes and archaea but not eubacteria.

Identifier: GO:0017183
Synonyms: peptidyl-diphthamide anabolism from peptidyl-histidine; peptidyl-diphthamide biosynthetic process from peptidyl-histidine; peptidyl-diphthamide formation from peptidyl-histidine; peptidyl-diphthamide synthesis from peptidyl-histidine
Parent terms: is a protein modification process
Aspect: biological process
Evidence codes: IBA biological aspect of ancestor; IEA electronic annotation; ISS sequence or structural similarity

Genes annotated directly (6):
- dph-5 (diphthine methyl ester synthase): involved in, IEA
- dph-6 (Diphthine--ammonia ligase): involved in, IBA; IEA
- dph-2 (2-(3-amino-3-carboxypropyl)histidine synthase subunit 2): involved in, IEA; ISS; IBA
- dph-3 (DPH-type MB domain-containing protein;Diphthamide biosynthesis protein 3): involved in, IEA; ISS; IBA
- dph-1 (2-(3-amino-3-carboxypropyl)histidine synthase subunit 1): involved in, IEA; ISS; IBA
- dph-7 (WD_REPEATS_REGION domain-containing protein;methylated diphthine methylhydrolase): involved in, IBA
